Transcription factor: ZNF225 (zinc finger protein 225)
Species: Homo sapiens
Database: ChEA3 tissue library, urinary
Content: genes co-expressed with the factor in samples of this tissue

Co-expressed genes (300):
ZNF568, ZNF470, HELB, ZNF546, FAM106A, ZFP14, ZNF200, ZNF567, NUBPL, CSPG4P12, ZNF519, CEP43, SERPINA10, ZNF37BP, CA5B, TMEM236, LRRTM4, ZNF283, ZNF224, CTCFL, ZNF549, GLB1L3, WHAMMP3, KCNB1, ZNF788P,
C12orf76, ZNF234, C8orf34, ALG11, ZNF780A, GK5, RP11-111M22.2, OLA1P3, CFAP107, GALR1, CYB5R5, ZNF774, RP11-169L17.3, RP11-386I23.1, KIR3DX1, PDE6A, FAM186A, PUS7L, RP11-307A17.2, AP4S1, CCDC125, KIAA1328, OR7D2, MTO1, ZNF765,
ZNF490, KIAA2012, LCN15, WHAMMP2, SLC24A4, CCDC30, DNAJB7, KLRD1, RPAP2, CTD-2554C21.2, DLEU1, ZNF8, ZNF273, SLC35A3, KPNA5, SLC26A8, ZNF529, FAM47E, TMEM182, KCNA7, SFT2D2, MIPOL1, POU5F2, ZNF264, NOPCHAP1,
ZNF793, GTPBP10, FAM221A, PDE12, RP11-10O17.1, CLN5, WTIP, USP33, TTC16, REDIC1, ZNF461, SOD2, HNRNPA1P54, EYS, ZNF585A, S100PBP, ODF2L, FAM9C, ZNF169, CLLU1, ZNF570, RP5-1000K24.2, XPNPEP3, ZKSCAN3, C2orf81,
ZNF829, ZNF268, TOGARAM2, NPFFR1, PPP5D1P, ANGEL2, SLC27A5, SCAI, CRYBB2P1, PARP15, ZNF555, ZNF674, CCDC122, METTL8, RP11-74M13.4, CASP16P, ORC4, WDPCP, SULT1B1, FAM241A, ZNF26, ZNF429, CEP126, ADAMTSL3, INO80C,
TCEANC2, ZNF562, LCLAT1, DNAJC24, CYB5R4, TMEM212, RP11-58E21.1, LYRM7, ZNF426, CORIN, GPR82, CTD-2206N4.4, NWD1, CATSPERB, MLANA, ARSG, LINS1, RP11-484L7.2, DELEC1, C2orf92, ZNF619, SPATA6L, ASB3, ZNF665, FERRY3,
ZNF37A, POC1B, GFOD2, MMS22L, PXMP4, ZNF430, FTO, RP11-15G8.1, AFG2A, HACE1, PAAF1, RP11-226E21.4, CDKL5, NOS2P3, PRDM7, SLC25A45, OPRD1, SLC4A8, TCF23, ZNF506, TPTE2P2, SAG, PPIP5K2, RP11-551L14.4, ELMOD3,
MEIOC, CYP1A2, RP11-586D19.1, ZBTB8B, RAD51D, ZNF675, PCDHA4, RNFT2, TEX9, MAPKAPK5, ZNF347, RP11-646I6.3, DCDC1, ZNF345, CYSLTR1, RNF115, CIMIP5, KCTD19, ECT2L, ABHD18, ZNF621, PCDHA9, DNAJC10, ZC3H8, MOGAT3,
ZNF605, ZC3H12D, TM2D3, CACNB4, GVQW1, ZFP30, AC063976.7, ACBD7, ARL17B, OR51E2, RP11-455G16.1, ZNF557, ZSCAN30, SCRN3, ZNF670-ZNF695, C4orf36, RP1-76C18.1, CCR4, EFCAB5, NEDD4, CSMD3, KIF6, MEFV, LY9, AKAP5,
THADA, BCL2L14, PLEKHD1, AF111168.1, HAUS3, TRABD2A, GPALPP1, FRRS1L, ZNF483, MYLK3, CHST6, NIBAN3, AC008132.13, DPY19L2P2, ABHD1, CEACAM8, GNRHR2, SLC25A53, XRCC2, CFLAR, TBC1D8B, CCDC144CP, STK33, UGGT2, ZNF726,
L2HGDH, LRCH3, MCM9, CFAP92, ZNF843, SVOP, LRRC49, C4BPB, RP1-217P22.2, ZNF544, ZNF284, PCDHGA8, GTF2IP7, CHRNB4, CFAP54, HTN1, ZNG1F, ZDHHC15, CCDC144BP, SLFN12L, KCNE4, ZNF571, PIGL, TMEM161B, CNR2,
AC004813.1, USP8, EFCAB6, FGF13, RDH16, FAM227A, SLC35D4, INTU, C5AR2, RPS6KA5, SV2C, HTRA4, FBXO48, RILPL2, UNC80, KIN, USP29, ZNF780B, ELOCP33, PTGES3L, SMYD4, FRK, POLN, STK31, RNF222
